hsa-miR-206
Mus musculus, miRecords validated targets

Validated targets (1):
- Bdnf (brain derived neurotrophic factor): PMID 22081998
